GO term: excitatory extracellular ligand-gated monoatomic ion channel activity
Species: Rattus norvegicus
Database: Gene Ontology annotations
Description: Enables the transmembrane transfer of an ion by a channel that opens when a specific extracellular ligand has been bound by the channel complex or one of its constituent parts, where channel opening contributes to an increase in membrane potential.
Identifier: GO:0005231
Parent terms: is a extracellular ligand-gated monoatomic ion channel activity
Child terms with annotated genes: extracellularly ATP-gated monoatomic cation channel activity (7); extracellularly glutamate-gated ion channel activity (7); extracellularly glycine-gated ion channel activity (5); acetylcholine-gated monoatomic cation-selective channel activity (16)
Aspect: molecular function
Evidence codes: IBA biological aspect of ancestor; IDA direct assay

Genes annotated directly (1):
- Trpv1 (transient receptor potential cation channel, subfamily V, member 1): enables, IDA PMID:17582331

Genes annotated directly: enables, IBA (5):
- Glra1 (glycine receptor, alpha 1)
- Glra2 (glycine receptor, alpha 2)
- Glra3 (glycine receptor, alpha 3)
- Glra4 (glycine receptor alpha 4)
- Glrb (glycine receptor, beta)

Further genes annotated to more specific terms (30):
- Chrna1 (cholinergic receptor nicotinic alpha 1 subunit)
- Chrna10 (cholinergic receptor nicotinic alpha 10 subunit)
- Chrna2 (cholinergic receptor nicotinic alpha 2 subunit)
- Chrna3 (cholinergic receptor nicotinic alpha 3 subunit)
- Chrna4 (cholinergic receptor nicotinic alpha 4 subunit)
- Chrna5 (cholinergic receptor nicotinic alpha 5 subunit)
- Chrna6 (cholinergic receptor nicotinic alpha 6 subunit)
- Chrna7 (cholinergic receptor nicotinic alpha 7 subunit)
- Chrna9 (cholinergic receptor nicotinic alpha 9 subunit)
- Chrnb1 (cholinergic receptor nicotinic beta 1 subunit)
- Chrnb2 (cholinergic receptor nicotinic beta 2 subunit)
- Chrnb3 (cholinergic receptor nicotinic beta 3 subunit)
- Chrnb4 (cholinergic receptor nicotinic beta 4 subunit)
- Chrnd (cholinergic receptor nicotinic delta subunit)
- Chrne (cholinergic receptor nicotinic epsilon subunit)
- Chrng (cholinergic receptor nicotinic gamma subunit)
- Gria2 (glutamate ionotropic receptor AMPA type subunit 2)
- Grik1 (glutamate ionotropic receptor kainate type subunit 1)
- Grik2 (glutamate ionotropic receptor kainate type subunit 2)
- Grin2a (glutamate ionotropic receptor NMDA type subunit 2A)
- Grin2b (glutamate ionotropic receptor NMDA type subunit 2B)
- P2rx1 (purinergic receptor P2X 1)
- P2rx2 (purinergic receptor P2X 2)
- P2rx3 (purinergic receptor P2X 3)
- P2rx4 (purinergic receptor P2X 4)
- P2rx5 (purinergic receptor P2X 5)
- P2rx6 (purinergic receptor P2X 6)
- P2rx7 (purinergic receptor P2X 7)
- Slc17a7 (solute carrier family 17 member 7)
- Slc1a7 (solute carrier family 1 member 7)
